# intermediate stratum of r4BI

Organism: Mus musculus (genes given as human orthologs)
Source: Harmonizome dataset Allen Brain Atlas Adult Mouse Brain Tissue Gene Expression Profiles
Set type: tissue
Association: gene-tissue associations by differential expression of gene across tissues
Measurement: gene expression by in situ hybridization

High expression (385):
DOCK5, ADAMDEC1, PIAS4, EFCAB11, ATPSCKMT, KRT16, COQ7, DNAJC3, ATP8B1, TGFB1I1, ACADM, UAP1, ARMCX6, TLL1, ERCC5, PLD1, PGM3, ARHGAP44, TUBB2A, DNAJC9, NOX3, TMPRSS12, TMEM127, KDM2B, VPS11,
CHRNA1, NDUFAB1, IL22RA1, RGS6, TRIM7, TTF2, DCP1B, USP39, GRM8, SLC38A4, PGGHG, FANCD2OS, FNDC10, NOL6, KCNA2, RHOJ, LRRC69, ELP3, FNDC8, KLHL18, BRCA2, PRSS22, NUDT18, TBXAS1, DIP2C,
SLC36A1, NFASC, RRAGA, SPRTN, PTK6, BPIFB1, ZNF169, SIPA1L2, KIAA1614, CYGB, TMIGD1, TMEM62, TBX15, DGUOK, SLC4A3, COPE, CLCN2, IFNG, TMEM59L, PRKDC, SLC16A12, SKP2, USP50, MAP1A, NAPSA,
PRSS42P, TEDC1, TMEM87A, BAK1, RTN2, STEAP4, TTC9C, PAQR8, SMG8, CSTA, ZYX, LAMTOR4, WDR74, FANCA, NBEAL2, GPHA2, RIGI, PHOSPHO2, MNAT1, ZFP3, INSL6, OLA1, TRIM8, TMEM252, COX14,
CLRN3, STAT2, SLC35A3, SNRNP48, ATG16L1, TCF25, C16orf86, POLR3G, GRK4, ZSCAN30, RNF128, ITPKC, MRAP2, ANKRD28, G6PC3, PRDM11, ABRA, MYH14, DNAJA3, IFT122, PASK, MIA3, PAIP2, SAMD11, BLOC1S6,
KCNQ4, CD48, ATG4B, BCL6B, TAGLN3, MRGPRF, KCNA3, EIF4G3, TONSL, KLHL29, ZNF275, VPS33B, DBX1, UIMC1, RIDA, MTMR4, TEX26, LIG4, SNRPD3, YPEL5, SLC24A2, PLEKHG3, HGSNAT, IFNK, CAND2,
PRDX5, ZDHHC19, FANCM, PLAC8, SMU1, HMG20B, MGAT5, CHAF1A, TFF3, AMER1, TSFM, C14orf119, MRPL9, TYW3, MID1, NSRP1, TEFM, EPG5, OR4B1, PIGQ, XPO6, ACOT13, PRRX1, INA, C9orf72,
SNN, OMD, TFAP2D, EMC4, TMTC3, KLF1, RD3, SPMIP9, NLRP6, ERC1, OR56A3, SIAH2, MRPS9, PTCD2, GGCT, NODAL, BCL2, HPF1, NFKB1, MKRN3, LOC730159, PDCD2, RASGRF1, CLTA, FLT4,
ADAM23, CDH23, MIPOL1, TRIM36, REL, MARCHF10, TTBK1, BBS5, PRR18, RAVER1, C1QL4, FOXJ3, LPP, CDH7, APMAP, CRYGS, MED31, GSDME, SLC27A3, GPR37, ZCCHC17, GLCCI1, KAT5, SPDL1, MRPL18,
PALS1, RAB30, NAPG, BTBD6, RAMAC, FST, SYCE2, ATP7B, SUPT16H, ABCF2, ZFYVE9, REG1A, ZNF780A, CDK10, WEE1, RXFP4, RORC, USP8, ERMP1, ATP10B, MRPL22, CNST, PSMD13, TAOK2, NAA16,
PGCKA1, GSTM1, ELAPOR2, AKAP10, IKBIP, PHYKPL, KPLCE, RAP1GDS1, ZZEF1, HHATL, SPOCK2, TRAF7, ABHD17A, IARS2, OXLD1, TMEM65, QPRT, CCDC8, MYO1A, NAT1, SCG3, CPAP, KLHL20, BLMH, CHEK1,
THAP12, NEU2, TOM1L2, SZT2, RBL1, STK31, DIP2B, TAS2R60, CSRP3, BRAT1, MITD1, DTNB, CHRNE, NDUFAF2, IMPG1, IFNLR1, RP1, DNAJC1, PLP1, PIF1, VPS37A, AMBN, NUBP1, NEFH, CD1D,
TNFSF4, SDR39U1, HECW1, RBM41, ZBTB1, INCA1, RHAG, DHDDS, SRP54, NOL9, PLG, CAPN15, XTBD1, CSGALNACT2, PSMA1, PEX14, CDC50B, ABCD1, CSNK1G3, MIX23, PGR, CCDC125, GTF2A1L, PAQR5, KIF12,
ATXN7L3, RPA2, UNKL, YES1, WDTC1, BMP8A, GANC, AGRN, NUDT21, RINL, COX4I1, ATP6V0A1, BMPR2, UCP3, ACRV1, RGP1, BCAS3, DCK, SPMAP2, ZNF143, CHCHD1, TFRC, NAF1, PLXNA3, ARHGAP30,
ASB12, LIF, ALDH1A3, TRIM66, UBLCP1, PSMD5, VPS41, LRIT2, KRT73, CHPF2, TMEM11, GGA3, PABPC5, BBC3, ISCA2, SUSD1, PDE6B, CDCA7, NSUN4, GAN, SLC39A7, ATP5MC3, GATM, UBE2V2, WARS1,
ATP6V0B, OASL, LRFN3, MOSPD3, TBC1D9B, NDUFAF5, SNAPIN, POMC, STK3, DDX59

Low expression (348):
TOM1L1, NMU, RS1, GKN2, MNMIP1, STKLD1, SPAG8, CD177, VAMP7, C1QTNF3, HES5, OR4E2, OR1Q1, CENPK, SEC61A1, TAS2R31, ATP7A, ZBTB37, TINAGL1, HERC6, CYP20A1, CDT1, RIPOR2, CCK, ACTRT2,
SLC68A1, CAV3, BMP2K, MTARC2, IL18, HS1BP3, TMEM100, LRRC8B, VPS51, APOBEC4, CLDN19, ITGAL, TCP11L2, TICAM2, NCKAP1L, ELK3, TMEM202, KMO, CA12, MS4A2, TRAM1, CPED1, SLC66A1, LRG1, ASB11,
AKR1C4, PAQR6, CDC40, GRXCR1, NR3C1, MRO, UNC5D, KRTCAP3, LPCAT3, RNF169, ZMAT1, TPM3, SLC44A4, SH3BP2, OR8I2, FKBP10, ETV2, ARL13A, SERPINB9, ACBD7, FOXO1, SLC22A6, ZNF467, PCDHGB6, ITLN1,
DSC3, MGST2, FOXG1, HPS1, TMOD4, FKBP5, TSLIG2, CTDSP1, C17orf75, MUC15, APOLD1, LAMC1, TAC1, DPYD, OR4D6, ALPK1, TNIK, SLC9B1, COMMD7, C1QTNF2, DPEP1, PCDHGA10, FOXC1, FRMD6, CPNE2,
SCUBE2, GALR3, SMARCAD1, CACNA1S, SAXO2, EGFR, OR2C1, EYA1, PALLD, GUF1, KCNU1, CYRIA, OSR2, SEPTIN12, SH2D1A, TTPA, YAE1, HK3, PCDHGA12, TNRC18, NDP, PCDHGB5, KLF15, MYLIP, ZNF446,
LOXL4, CCNG1, TIGD5, DRC11, PLEC, SLC22A16, CENPO, B4GALT4, RAB8B, HOXC12, AJAP1, TERB2, PCDHGA7, PBLD, AQP2, TMEM263, SPATA46, DSCAML1, FIZ1, KCNK5, CACNA1G, OPN4, CNOT8, LRRC38, ECHDC2,
SLC17A9, FZD3, PKNOX2, LHX6, ZNF22, TMED6, OR6B1, PRR3, VASH1, DRC5, TNS3, NCKAP5, MSN, MOV10, KIF4A, KCNK18, PHF8, LMTK3, SLC31A2, DLX4, AMOTL2, SCGB1A1, FIRRM, GLOD4, RORB,
TERF2, TMEM91, ZBTB44, ARHGAP1, TNFRSF18, ALOX12B, MRC2, WIPF1, SKA1, ZFP37, KRT79, SYT16, NCCRP1, FAM110D, GLDC, PCDHGA9, MRAS, PFKFB4, CXCL17, HPS4, NMUR2, CDCA5, MMS19, OAS2, PRKCQ,
IRF4, SQOR, SCN3A, ZNF606, CBFB, GSC, DYRK1B, ST8SIA6, PTPRA, CIMIP5, MEI1, ARPC5L, ANKS4B, CD300E, ACADVL, MEIOC, PTPN9, DPPA2, CAMK2A, ETV4, HDDC3, SAPCD2, CSTF3, NPAS2, E2F5,
ZER1, DBX2, ZNF616, CPSF4, C16orf46, SLC25A18, PLXNC1, FLI1, ARHGEF39, ZFP41, SGMS2, RPL27, MCOLN2, E2F2, IL17RE, SPMIP10, PCDHGA4, IL21R, PPM1M, GRK3, PRND, OTOP1, ITM2C, TMEM181, UGGT2,
THBS2, ITGB6, TMEM47, SYNE2, KPTN, CLK4, LUM, COQ4, CAMK1, KRT4, ASTN1, TTPAL, ARGLU1, KDM8, NUP88, UBTD1, ANKDD1B, POLR2D, P2RY6, ZPBP, PTPN2, ERLIN2, CNFN, P2RY1, TMEM221,
RPL21, PARP10, TLE4, DSG1, CHRNG, PPP1R17, SH2D6, CRHR2, CFAP44, ERO1B, KLF5, MARCHF4, BICDL2, ADAMTS20, H2AC4, DNAJC5B, HPGD, UACA, MMP28, PLA2G4F, GNB4, FGF17, C3AR1, RIMS3, GNAI2,
IL17RA, NAT14, SOX2, GAL3ST2, COL9A3, PSIP1, BSX, PTPRO, TSPAN14, LRRN2, TDRD5, CXCR1, IFRD2, RFX6, ARID5A, MPP2, CELF3, GPM6A, RDH5, INPP1, ZMYM1, HMGN1, BRD2, BAZ1A, TBXA2R,
FSCN3, ICAM5, KIF11, IL23A, GARIN5B, SPAM1, SRA1, ESM1, VPS9D1, PER2, FBXL3, CTNNB1, MORN5, MPP7, TRRAP, H2BC17, FXYD5, PIK3R6, CENPP, SRSF10, SCUBE3, CPSF6, NWD1
